Organism: Homo sapiens
Source: Harmonizome dataset COSMIC Cell Line Gene Mutation Profiles
Set type: cell line
Association: gene-cell line associations by mutation of gene in cell line
Measurement: gene mutation by data aggregation

Genes (676):
AARS2, ABCB7, ABCC12, ABCC4, ABCG2, ACO2, ACSM2B, ADAM22, ADAMTS16, ADAMTS7, ADCK2, ADGRV1, AGMAT, AGTR1, AHNAK2, AK5, AKAP11, AKAP9, ALDH9A1, ALG13, ALKBH7, ALMS1, AMBN, AMY2B, ANK1,
ANKRD17, ANKRD50, ANKRD53, ANLN, AP1G1, AP2A1, AP2A2, AP3S2, APLP2, APOBEC3A, APOL5, ARAP2, ARFGEF2, ARHGAP29, ARHGAP30, ARHGEF16, ARHGEF17, ARL2, ASB15, ASH1L, ATP12A, ATP5MGL, ATP5PB, ATP6V0A2, ATP6V1G1,
ATXN3, ATXN7, B3GNT8, BCAS1, BCL9, BCORL1, BDKRB1, BICC1, BIN2, BLTP3A, BMP10, BMP2KL, BMP3, BOD1L1, BPIFC, BRCA2, BRD9, BRPF1, BRWD1, BST1, BTN3A2, C5, CACNA1I, CAMK2D, CAMP,
CAPN11, CAPN12, CAPNS1, CARD6, CARMIL2, CARMIL3, CASKIN2, CAV1, CC2D1B, CCDC144A, CCDC144NL, CCDC73, CCDC86, CD44, CD63, CD86, CD8B, CDC14B, CDC42BPB, CDC42BPG, CDC45, CDON, CDT1, CEBPE, CENPK,
CENPM, CEP104, CEP170B, CEP192, CHMP2A, CHODL, CHRNA4, CKAP4, CLCNKA, CLPTM1, CLXN, CMAHP, CNTROB, COG8, COL21A1, COL24A1, COL5A1, COPG1, CORO2B, COTL1, COX18, COX6B1, CPED1, CR2, CRACD,
CRBN, CSMD3, CTAGE9, CTC1, CTCF, CTNND1, CTNS, CUBN, CUL9, CYP20A1, CYP2A6, CYP2A7, DBF4, DCT, DCTN1, DDHD2, DDX51, DENND1C, DENND2A, DHCR7, DHX9, DIO1, DIP2A, DIP2C, DIPK1C,
DISP1, DMBT1, DMD, DMGDH, DNAAF3, DNAH10, DNAH2, DNAH3, DNAH6, DNAH8, DNAH9, DNAJC19, DNAJC6, DNASE2B, DNMBP, DNTTIP2, DOK1, DPEP2, DPY19L3, DSTYK, DTL, DTX2, DYNC1LI1, DYSF, EARS2,
EFCAB8, EFR3A, EFS, EGFLAM, EIF4G1, EIPR1, ELAPOR1, ELAPOR2, ENAM, ENPP3, EP400, EPHA4, EPHA5, EPN3, ERBB4, ERICH6, ETAA1, EXOC1, EXOC4, EXOC7, EXOC8, EXOSC2, EXPH5, EYA3, F2,
FABP7, FAM161A, FAM161B, FAM47E, FAM76A, FAM91A1, FASN, FBLN2, FBXL5, FBXW9, FCGBP, FCGR3B, FER1L5, FHIT, FHL3, FLG, FLNB, FLNC, FNDC1, FNDC7, FREM2, FSD1, FYB1, GABRA3, GABRR2,
GALR2, GBP7, GFOD2, GLP1R, GMCL1, GMEB2, GOLGB1, GPI, GPR149, GPR158, GPR174, GPR18, GPR75, GPRC5C, GRAMD1A, GSTM4, GTF2E2, GTSE1, HAUS5, HERC1, HERC2, HGSNAT, HIF3A, HINT2, HIVEP3,
HLA-DRB1, HLTF, HMCN1, HMOX1, HMX2, HORMAD1, HS3ST5, HYDIN, IAH1, ICE1, IDO1, IFI16, IFT122, IGF2R, IL22RA1, INHBB, INO80E, INPP5B, INSRR, INTS1, IRF2BPL, IRX5, ITGB5, ITIH2, JADE3,
KALRN, KANK2, KCNAB1, KCNQ3, KCNS3, KCTD9, KDM4A, KDM5B, KIAA0319, KIAA1671, KIF4B, KIFC1, KIN, KIR3DX1, KLHL29, KMT2A, KPNA1, KPNA6, KRABD3, KRT31, KRT33A, KRT6C, KRTAP10-3, KRTAP6-3, KYNU,
LAMA3, LAMB4, LAPTM4A, LDB1, LGALS3BP, LGALS8, LGR5, LGR6, LILRB3, LINGO2, LMAN2, LMF2, LOXL4, LPIN2, LRP1B, LRRC37A, LRRC4C, LRSAM1, LTK, LYPD4, LYZL2, MAEL, MAML1, MAN2C1, MAP3K7,
MAP4K2, MARCO, MARS1, MAST2, MAST4, MCM10, MCTP2, MDC1, MDN1, MED13L, MEIS2, MFNG, MICALL2, MKRN3, MLLT6, MOV10, MPDZ, MRPS30, MRTFB, MS4A10, MSLN, MST1R, MUC13, MUC17, MUC21,
MUC4, MUC5AC, MUC5B, MUC6, MYADM, MYO10, MYOM1, NBPF10, NBPF14, NBPF9, NCKAP1L, NCOA2, NDRG1, NEB, NFAT5, NFATC1, NFYA, NIBAN3, NID2, NINL, NIPA1, NISCH, NLGN3, NLRC3, NLRC5,
NLRP3, NME2P1, NOLC1, NOTCH2NLA, NPIPB15, NR4A2, NRAP, NRIP2, NRXN1, NSL1, NT5C1A, NTSR2, NUBP1, NUDT7, NUP205, NUP210, NWD2, NYAP2, OBSCN, OCLN, OFD1, OR10H3, OR1F1, OR1I1, OR1L3,
OR2F1, OR4A15, OR4Q3, OR5M8, OR8K3, OXNAD1, P2RX3, PADI3, PANX2, PBX4, PCDH12, PCDH15, PCDHB6, PCLO, PCOLCE2, PCSK2, PDE4DIP, PDE6B, PDP2, PDS5A, PDXDC2P-NPIPB14P, PDZD7, PEX11A, PEX5L, PFKL,
PGD, PHC3, PHEX, PHF2, PHF21B, PHKB, PHLPP1, PI16, PI4KA, PI4KB, PIEZO1, PIGB, PKD1L1, PKD1L2, PLAC9, PLCB3, PLCE1, PLEC, PLEKHG2, PLEKHG5, PLXDC1, PNKP, PNMA8A, POLR1A, POLR1B,
POTEA, POU1F1, PPM1D, PPM1E, PPP1R12C, PPP1R16B, PPP1R9A, PPP2R3A, PREX1, PREX2, PRKCZ, PRLR, PRPS1, PRRC2A, PRSS16, PRSS23, PSMB10, PTP4A2, PTPN22, PTPN23, PTPRG, PTPRZ1, PTRH1, PWP1, RABIF,
RASSF6, RB1CC1, RBM47, RBP3, RCOR1, RER1, RFX1, RFX7, RGP1, RHBDD2, RHBDF1, RIC8B, RIPOR2, RNF123, RNF213, RNFT1, ROBO3, RPL7L1, RPLP1, RPSA, RREB1, RTF2, RUNX2, S100A14, SACK1H,
SASH3, SATL1, SCAF11, SCAND3, SCN10A, SCN11A, SCN5A, SELENOV, SELP, SEMA5A, SEMG1, SEPTIN3, SERPINF1, SFTPA2, SGCA, SGK1, SH3GL1, SH3TC2, SKIC2, SLC10A3, SLC12A1, SLC15A3, SLC17A7, SLC1A4, SLC25A23,
SLC26A6, SLC37A4, SLC5A1, SLC6A18, SLC6A5, SLC7A9, SLITRK5, SLX4, SMG9, SNF8, SORT1, SPATA16, SPATA20, SPDL1, SPINT2, SPTBN4, SSX6P, ST6GAL2, ST6GALNAC4, STAB1, STAB2, STON1, STON1-GTF2A1L, STOX1, STRIP2,
SUN2, SUPT5H, SYCP2, SYMPK, SYNE2, SYNJ1, SYT13, TAF1, TAS1R1, TASOR, TBCC, TCEA1, TCN1, TDRD3, TDRD5, TEX14, TEX15, TFEC, TGS1, THBS2, THNSL2, TIMCC, TIMM17B, TLR9, TMEM132D,
TMEM132E, TMEM201, TMEM51, TMEM59, TNFRSF10B, TNFRSF14, TNFRSF21, TNPO3, TNS1, TNS2, TOP1, TP53, TPR, TPRX1, TPTE2, TRAF5, TRAM1L1, TRAP1, TRIM66, TRIP11, TRMT10A, TRRAP, TSHZ2, TTC3, TUBE1,
TUBGCP3, TUBGCP5, TULP3, TUT4, UBA6, UBXN2A, UCHL1, UGGT2, UGT3A1, UMODL1, UMPS, UNC13B, UNC80, USP18, USP34, USP41P, UTP20, UVRAG, VAC14, VCAN, VCX3B, VPS13B, VPS54, VWA2, VWF,
WDR49, WDR93, WIZ, WNK2, WWC3, XCR1, XDH, XPNPEP3, XPO5, YBX1, YTHDC2, ZACN, ZBTB4, ZC3H13, ZC3H7B, ZCCHC7, ZFAND4, ZFHX3, ZNF106, ZNF107, ZNF141, ZNF180, ZNF19, ZNF257, ZNF284,
ZNF321P, ZNF404, ZNF432, ZNF442, ZNF480, ZNF514, ZNF543, ZNF585B, ZNF587, ZNF589, ZNF593, ZNF610, ZNF616, ZNF639, ZNF678, ZNF700, ZNF732, ZNF737, ZNF763, ZNF846, ZNF878, ZNFX1, ZP3, ZSWIM4, ZXDA,
ZXDC

Gene list: CAL-85-1
disease: adenocarcinoma, breast (Cell Line Ontology, CLO_0002190)
